Disease: Amelogenesis imperfecta local hypoplastic form
Species: Homo sapiens
Database: DisGeNET, curated associations
UMLS: C0399367
Class: Congenital Abnormality

Associated genes (7):
- LAMB3 (laminin subunit beta 3): score 0.52; CTD, ORPHANET; 1 papers
- ENAM (enamelin): score 0.34; ORPHANET; 2 papers
- AMBN (ameloblastin): score 0.32; ORPHANET; 1 papers
- ACP4 (acid phosphatase 4): score 0.31; ORPHANET; 1 papers
- ITGB6 (integrin subunit beta 6): score 0.30; ORPHANET; 1 papers
- LAMA3 (laminin subunit alpha 3): score 0.30; GENOMICS_ENGLAND; 1 papers
- RELT (RELT TNF receptor): score 0.30; ORPHANET; 1 papers
